ABalapapp
Caenorhabditis elegans, Alliance of Genome Resources curated wild-type expression

embryonic cell

Identifier: WBbt:0006132
Parent terms: is a embryonic cell

Genes expressed here (4):
- ceh-28 (Homeobox protein ceh-28): (Nematoda Life Stage, in situ reporter) PMID:18161854
- egl-18 (Putative transcription factor egl-18): (Nematoda Life Stage, in situ reporter) PMID:11532911
- elt-6 (Transcription factor elt-6): (Nematoda Life Stage, in situ reporter) PMID:11532911
- hlh-2 (Helix-loop-helix protein hlh-2): (Nematoda Life Stage, immunohistochemistry) PMID:9187144
